Relations of Homo sapiens NSMCE2 in curated interaction databases, through Pathway Commons

NSMCE2 interacts with BCAR1 (BioGRID) [PMID 33001583]; BRCA1 (IntAct/BioGRID) [PMID 29656893]; CUL3 (BioGRID) [PMID 35563538]; DMWD (IntAct) [PMID 32814053]; EID3 (IntAct/BioGRID) [PMID 26186194, 28514442, 32389690, 33961781]; ELAVL4 (IntAct) [PMID 32814053]; ENG (IntAct/BioGRID) [PMID 31540324]; ETV1 (BioGRID) [PMID 16055714]; EWSR1 (BioGRID) [PMID 24999758]; FGFR3 (IntAct) [PMID 32814053]; GSN (IntAct) [PMID 32814053]; HNRNPL (BioGRID) [PMID 28611215]; ILK (IntAct/BioGRID) [PMID 26496610]; KIF1B (IntAct) [PMID 32814053]; MYC (BioGRID) [PMID 36424410]; NIPSNAP1 (IntAct/BioGRID) [PMID 26496610]; NSMCE1 (IntAct/BioGRID) [PMID 18086888, 26186194, 26344197, 28514442, 32389690, 33961781]; NSMCE3 (IntAct/BioGRID) [PMID 18086888, 26344197, 33961781]; NSMCE4A (IntAct) [PMID 18086888]; PAN2 (BioGRID) [PMID 23398456]; PDS5A (BioGRID) [PMID 22751501]; PDS5B (BioGRID) [PMID 22751501]; PML (BioGRID) [PMID 17589526]; RAD21 (BioGRID) [PMID 22751501]; RNF4 (BioGRID) [PMID 29180619].
NSMCE2 interacts with SAMD1 (IntAct/BioGRID) [PMID 26496610]; SLF2 (BioGRID) [PMID 33961781]; SLX4 (BioGRID) [PMID 34187905]; SMC1A (BioGRID) [PMID 22751501]; SMC3 (BioGRID) [PMID 22751501]; SMC5 (IntAct/BioGRID) [PMID 16055714, 18086888, 22751501, 26344197, 32389690]; SMC6 (IntAct/BioGRID) [PMID 18086888, 22751501, 26344197, 26496610, 33961781]; SORT1 (IntAct/BioGRID) [PMID 26496610]; SPRED1 (IntAct) [PMID 32814053]; STAG2 (BioGRID) [PMID 22751501]; SYNCRIP (IntAct/BioGRID) [PMID 26496610]; TERF2 (BioGRID) [PMID 17589526]; TM9SF4 (IntAct/BioGRID) [PMID 26496610]; TSNAX (BioGRID) [PMID 16055714]; TXLNA (IntAct/BioGRID) [PMID 25416956, 32296183]; USP28 (BioGRID) [PMID 25359778]; WAPL (BioGRID) [PMID 22751501]; YWHAH (IntAct/BioGRID) [PMID 36931259]; ZNF597 (IntAct/BioGRID) [PMID 26186194, 28514442, 33961781]; ZRANB1 (BioGRID) [PMID 35944360].
NSMCE2 is in a complex with EID3 (IntAct) [PMID 14681455, 27427983, 32389690]; NSMCE1 (IntAct) [PMID 14681455, 27427983, 32389690]; NSMCE3 (IntAct) [PMID 14681455, 27427983, 32389690]; NSMCE4A (IntAct) [PMID 14681455, 27427983, 32389690]; SLF1 (IntAct) [PMID 14681455, 27427983, 32389690]; SLF2 (IntAct) [PMID 14681455, 27427983, 32389690]; SMC5 (IntAct) [PMID 14681455, 27427983, 32389690]; SMC6 (IntAct) [PMID 14681455, 27427983, 32389690].